Organism: Mus musculus
Source: Alliance of Genome Resources disease annotations
Evidence codes: IEA electronic annotation

Associated genes (1):
- Slc25a22 (solute carrier family 25 (mitochondrial carrier, glutamate), member 22): implicated via orthology, IEA based on SLC25A22 (Hsa)

Disease: developmental and epileptic encephalopathy 3
A developmental and epileptic encephalopathy characterized by onset in the first months of life of erratic, typically myoclonic, refractory seizures that has material basis in homozygous or compound heterozygous mutation in the SLC25A22 gene on chromosome 11p15.
Identifier: DOID:0080440
Synonyms: DEE3; early infantile epileptic encephalopathy 3; EIEE3; neonatal myoclonic epilepsy with suppression-burst pattern; SLC25A22-RELATED DISORDER
Parent terms: is a early infantile epileptic encephalopathy; is a autosomal recessive disease; is a developmental and epileptic encephalopathy; is a early myoclonic encephalopathy
